voltage-gated chloride channel activity
Schizosaccharomyces pombe, Gene Ontology annotations

Enables the transmembrane transfer of a chloride ion by a voltage-gated channel. A voltage-gated channel is a channel whose open state is dependent on the voltage across the membrane in which it is embedded.

Identifier: GO:0005247
Synonyms: voltage gated chloride channel activity; voltage-dependent chloride channel activity
Parent terms: is a chloride channel activity; is a voltage-gated monoatomic anion channel activity
Aspect: molecular function
Evidence codes: IBA biological aspect of ancestor

Genes annotated directly (1):
- SPOM_SPBC19C7.11 (ClC chloride channel): enables, IBA
